KLF3-AS1 (Homo sapiens): relations recorded in MSigDB transcription factor motif sets

KLF3-AS1 has its expression controlled by DBP; DDIT3; EGR1; EGR4; FOXA1; FOXA2; FOXF2; FOXJ1; FOXJ2; FOXO4; HNF1A; HNF4A; LEF1; MEF2A; NR3C1; PAX4; PDX1; RFX1; SOX9; SRY.